Organism: Macaca mulatta
Source: Gene Ontology annotations
Aspect: biological process
Evidence codes: IEA electronic annotation

Genes annotated directly (1):
- SLC1A1 (solute carrier family 1 member 1): involved in, IEA

Further genes annotated to more specific terms (2):
- SLC1A3 (solute carrier family 1 member 3)
- SLC1A2 (solute carrier family 1 member 2)

GO term: D-aspartate transmembrane transport
The process in which D-aspartate, the D-enantiomer of the anion of (2R)-2-aminobutanedioic acid  is transported across a lipid bilayer, from one side of a membrane to the other, by means of some agent such as a transporter or pore.
Identifier: GO:0070777
Parent terms: is a aspartate transmembrane transport; is a D-amino acid transport
Child terms with annotated genes: D-aspartate import across plasma membrane (3)
